Osteichthyes
Mus musculus, miEAA, MirGeneDB node family precursor

microRNAs (2):
mmu-mir-187, mmu-mir-489
